Organism: Homo sapiens
Source: Enrichr library ProteomicsDB 2020
Set type: proteins with high abundance in a cell line or tissue by mass spectrometry
Resource: https://www.proteomicsdb.org/

Genes (202):
AASDHPPT, ACTN4, ADAT1, AFAP1L2, AGRN, AHDC1, AMOTL1, ANK1, ANK2, ANKRD35, ANXA4, ANXA5, AP2A2, APBA2, ARHGAP39, ASRGL1, BAIAP2, BARD1, BCL9, BCOR, BMP2K, BOLA2B, CA2, CAPZA2, CASKIN2,
CASZ1, CBX6, CCDC134, CCND1, CDC25B, CDR2L, CEP76, CINP, CKS2, CNPY2, COBLL1, COL18A1, COL4A1, COL4A2, CSPP1, CTH, CTTNBP2NL, DCAF5, DDX49, DTD2, EIF4A1, EIF6, ENOSF1, EPC1, EVI5,
FAAP100, FBXL12, FBXO11, FBXW9, FCER1G, FGD4, FKBP1A, FOSL2, FPGT, FRMD4A, GATAD1, GDA, GIPC1, GRB7, GSTT1, GTF2H5, GTF2IRD1, HEXB, HEXIM2, HNF1B, HNRNPA1, INA, ITGB8, ITPKC, IVNS1ABP,
JAG1, KIF1B, LAMA5, LAMB1, LAMC1, LARP6, LATS1, LDHB, LIAS, LMTK2, LRP8, LRRFIP1, LRRK1, LYST, MANSC1, MAP3K1, MAP4K3, MED31, METTL2A, MPI, MPRIP, MVP, MYO5C, NDEL1, NDUFA5,
NEK3, NID2, NOSIP, NR2F2, NSFL1C, OPHN1, PARD6B, PEG10, PGM5, PHF12, PHLDA3, PJA1, PLS3, PLXNA2, PPIP5K1, PPP1CC, PRDX1, PRKCZ, PRODH, PSAT1, PSPH, PTMA, PTPN3, PYROXD1, R3HCC1L,
RAB11FIP5, RAI14, RAPH1, RASSF7, RBKS, RBMS1, RBMS2, RCCD1, RCN1, REST, RFK, RGL2, RHPN2, RIN1, RNASET2, RPL32, RPL6, RPS27A, RPS4X, S100A4, SCIN, SESTD1, SETD5, SETX, SHKBP1,
SHROOM2, SHROOM3, SIK2, SIX5, SMAD1, SMAD5, SNRPD2, SNX14, SREBF2, SRSF2, SRXN1, SSH2, STARD13, SVIL, TAB2, TAF4, TAF9, TBP, TBX3, TENT2, TFAP2A, TGM3, TMOD1, TMSB10, TMSB4X,
TNRC18, TNRC6C, TPCN1, TRERF1, TRMT13, TSLIG3C, TTC12, TTC21B, TTC4, TUBA1C, TUBGCP5, UBL4A, USP40, WDR47, WWC1, WWTR1, YBX1, ZBTB10, ZBTB2, ZFP36L2, ZFYVE16, ZHX2, ZHX3, ZNF24, ZNF326,
ZNF503, ZNF644

Set: Ovary IGROV-1 BTO:0002575 IGROV1 NCI60
